Organism: Homo sapiens
Source: MSigDB 2026.2.Hs, GO biological process

Members (10):
- CASP3 (caspase 3)
- TRAF2 (TNF receptor associated factor 2)
- GBP3 (guanylate binding protein 3)
- TRAF1 (TNF receptor associated factor 1)
- ZDHHC9 (zDHHC palmitoyltransferase 9)
- ZDHHC5 (zDHHC palmitoyltransferase 5)
- GBP1 (guanylate binding protein 1)
- GBP5 (guanylate binding protein 5)
- ZBP1 (Z-DNA binding protein 1)
- GBP2 (guanylate binding protein 2)

Gene set: GOBP_POSITIVE_REGULATION_OF_PYROPTOTIC_INFLAMMATORY_RESPONSE
positive regulation of pyroptotic inflammatory response
Exact source: GO:0140639
